CCDC97
Homo sapiens, Harmonizome dataset Pathway Commons Protein-Protein Interactions

coiled-coil domain containing 97.  (NCBI Entrez Gene Database, 90324)

Link: http://www.ncbi.nlm.nih.gov/gene/90324
Set type: interacting protein
Association: protein-protein associations from low-throughput or high-throughput protein-protein interaction data
Measurement: association by data aggregation

Genes (37):
- SF3A1 (splicing factor 3a subunit 1)
- SF3B3 (splicing factor 3b subunit 3)
- SKIC8 (SKI8 subunit of superkiller complex)
- U2SURP (U2 snRNP associated SURP domain containing)
- MAPK14 (mitogen-activated protein kinase 14)
- NRF1 (nuclear respiratory factor 1)
- SF3B5 (splicing factor 3b subunit 5)
- SF3A3 (splicing factor 3a subunit 3)
- DDX46 (DEAD-box helicase 46)
- DHX15 (DEAH-box helicase 15)
- RBM17 (RNA binding motif protein 17)
- SNRPD2 (small nuclear ribonucleoprotein D2 polypeptide)
- SNRPD1 (small nuclear ribonucleoprotein D1 polypeptide)
- GPATCH11 (G-patch domain containing 11)
- RBM39 (RNA binding motif protein 39)
- DDX42 (DEAD-box helicase 42)
- SF3A2 (splicing factor 3a subunit 2)
- PHF5A (PHD finger protein 5A)
- SNRPB (small nuclear ribonucleoprotein polypeptides B and B1)
- SNRPA1 (small nuclear ribonucleoprotein polypeptide A')
- SNRPF (small nuclear ribonucleoprotein polypeptide F)
- CHERP (calcium homeostasis endoplasmic reticulum protein)
- SF3B1 (splicing factor 3b subunit 1)
- SF3B2 (splicing factor 3b subunit 2)
- TTC33 (tetratricopeptide repeat domain 33)
- DNAJC8 (DnaJ heat shock protein family (Hsp40) member C8)
- APBB1 (amyloid beta precursor protein binding family B member 1)
- SNRPB2 (small nuclear ribonucleoprotein polypeptide B2)
- CRTAP (cartilage associated protein)
- SNRPN (small nuclear ribonucleoprotein polypeptide N)
- SRPK2 (SRSF protein kinase 2)
- SF3B4 (splicing factor 3b subunit 4)
- SNRPG (small nuclear ribonucleoprotein polypeptide G)
- P3H1 (prolyl 3-hydroxylase 1)
- SNRPE (small nuclear ribonucleoprotein polypeptide E)
- SNRPD3 (small nuclear ribonucleoprotein D3 polypeptide)
- HTATSF1 (HIV-1 Tat specific factor 1)
